Phenotype: abnormal heart ventricle pressure
Species: Mus musculus
Database: Mouse Genome Informatics, Mammalian Phenotype annotations of single-gene genotypes
Description: any anomaly in the pressure within a cardiac ventricle
Identifier: MP:0008775
Synonyms: abnormal cardiac ventricular pressure; abnormal heart intraventricular pressure; abnormal heart ventricular pressure
Parent terms: is a abnormal cardiovascular system physiology
Child terms with annotated genes: abnormal heart left ventricle pressure (44); abnormal heart right ventricle pressure (21)

Genes whose perturbation gives this phenotype (4):
- mt-Co1 (cytochrome c oxidase I, mitochondrial): mt-Co1<m1Jiha> PMID:18276892
- Mus81 (MUS81 structure-specific endonuclease subunit): Mus81<tm1Esse>/Mus81<tm1Esse> PMID:17293478
- Myh6 (myosin, heavy polypeptide 6, cardiac muscle, alpha): Myh6<tm1Jse>/Myh6<+> PMID:8614836
- Dnm1l (dynamin 1-like): Dnm1l<Py>/Dnm1l<+> PMID:20585624

Further genes annotated to more specific terms (58):
Hrc Pln Fstl3 Timp3 Bmpr2 Ace2 Sod3 Vip Epas1 Pdlim5 Alpk3 Slc8a1 Ccr5 Nos2 Htr2b Hif3a Egfr Bmp4 Slc6a4 Nono Cryab Itgb3 Cnot3 Gucy1a1 Fgf2
Tph1 Ddr2 Pkn1 Srsf5 Cybb Erg Lepr Timp1 Terc Tnnt2 Tnnc1 Mylk3 Vegfb Raf1 Nppa Ada Vegfa Nos3 Adcy6 Atp2a2 Dsg2 Nkx2-5 Bbc3 Adora2a Des
Ndufs6 S100a1 Trpv1 Hspb8 Cavin1 Ttn Wrn Maoa
